Compounds and their targets, Probes & Drugs
Organism: Homo sapiens

PD134526: PDGFRB (biochemical pActivity 7.04)
PD178095: PDGFRB (biochemical pActivity 7.05; cellular pActivity 6.22); PDGFRA (biochemical pActivity 6.7; cellular pActivity 6.7); FLT3 (cellular pActivity 6.24)
PD134528: PDGFRB (biochemical pActivity 7.22)
PD134530: PDGFRB (biochemical pActivity 7.46); KDR (biochemical pActivity 6.37)
US9650366, 9: PDGFRB (biochemical pActivity 7.68); EIF2AK2 (biochemical pActivity 5.0); KDR (biochemical pActivity 8.3)
PD083228: PDGFRB (biochemical pActivity 7.85)
PD082494: PDGFRB (biochemical pActivity 7.9)
TOCERANIB: PDGFRB (biochemical pActivity 9.0); FGFR1 (biochemical pActivity 5.41); KDR (biochemical pActivity 7.22)
PD181696: PDGFRB (cellular pActivity 4.89)
PD181697: PDGFRB (cellular pActivity 5.08)
PD182805: PDGFRB (cellular pActivity 5.16)
PD181678: PDGFRB (cellular pActivity 5.26)
PD181611: PDGFRB (cellular pActivity 5.36)
PD182803: PDGFRB (cellular pActivity 5.72)
PD180965: PDGFRB (cellular pActivity 5.77)
PD182806: PDGFRB (cellular pActivity 6.12)
PD182801: PDGFRB (cellular pActivity 6.16)
PD182798: PDGFRB (cellular pActivity 6.22)
PD180964: PDGFRB (cellular pActivity 6.25)
PD182800: PDGFRB (cellular pActivity 6.36)
GSK1398477: PDGFRB (inhibitor)
seralutinib: PDGFRB (inhibitor); PDGFRA (inhibitor); KIT (inhibitor; drug target)
GSK1398475: PDGFRB (inhibitor; biochemical pActivity 5.78)
GSK1379880A: PDGFRB (inhibitor; biochemical pActivity 5.84); PIK3CA (inhibitor; biochemical pActivity 6.63)
IACS-9439: PDGFRB (inhibitor; biochemical pActivity 6.35); CSF1R (inhibitor; biochemical pActivity 8.88; cellular pActivity 7.85)
AGL 2043: PDGFRB (inhibitor; biochemical pActivity 7.05); KIT (cellular pActivity 6.0); FLT3 (cellular pActivity 6.0)
compound 5e [PMID: 28580438]: PDGFRB (inhibitor; biochemical pActivity 7.55); FLT3 (inhibitor; biochemical pActivity 8.44); JAK1 (inhibitor; biochemical pActivity 7.55)
Ki11502: PDGFRB (inhibitor; biochemical pActivity 7.92)
HENATINIB: PDGFRB (inhibitor; biochemical pActivity 7.96); KIT (inhibitor; biochemical pActivity 8.1); KDR (inhibitor; biochemical pActivity 7.57; drug target)
Punicalagin: PDIA3 (inhibitor; biochemical pActivity 6.16)
PDK-IN-1: PDK1 (biochemical pActivity 7.52); HSP90AA1 (biochemical pActivity 7.0); HSP90AB1 (biochemical pActivity 7.0)
BX-201: PDK1 (biochemical pActivity 7.7); PDPK1 (biochemical pActivity 7.75; cellular pActivity 5.52); AKT2 (biochemical pActivity 7.7)
TM-1: PDK1 (cellular pActivity 5.53); PDK2 (cellular pActivity 5.28)
PD020147: PDK1 (cellular pActivity 6.52)
PD137033: PDK1 (covalent)
PD137041: PDK1 (covalent)
PD137040: PDK1 (covalent; biochemical pActivity 5.03)
PD137037: PDK1 (covalent; biochemical pActivity 5.17)
PD137052: PDK1 (covalent; biochemical pActivity 5.5)
PD137048: PDK1 (covalent; biochemical pActivity 5.54)
